Organism: Homo sapiens
Source: Harmonizome dataset GWAS Catalog SNP-Phenotype Associations
Set type: phenotype
Association: gene-phenotype associations by manual GWAS curation
Measurement: genetic association by data aggregation from genome-wide association and other genetic association studies

Genes (10):
- LPA (lipoprotein(a))
- SMARCA4 (SWI/SNF related BAF chromatin remodeling complex subunit ATPase 4)
- PHACTR1 (phosphatase and actin regulator 1)
- ZC3HC1 (zinc finger C3HC-type containing 1)
- DNM1P37 (dynamin 1 pseudogene 37)
- WDR12 (WD repeat domain 12)
- PSRC1 (proline and serine rich coiled-coil 1)
- TCF21 (transcription factor 21)
- PLPP3 (phospholipid phosphatase 3)
- ZPR1 (ZPR1 zinc finger)

Gene set: Coronary artery disease or ischemic stroke
Link: https://www.ebi.ac.uk/gwas/search?query=Coronary artery disease or ischemic stroke
